# F1874-108

Organism: Homo sapiens
Source: Probes & Drugs

Targets (5):
- ALDH1A1 (aldehyde dehydrogenase 1 family member A1): biochemical pActivity 4.5
- AMPC: biochemical pActivity 5.35
- HPGD (15-hydroxyprostaglandin dehydrogenase): biochemical pActivity 4.5
- MAPT (microtubule associated protein tau): biochemical pActivity 4.8
- SMN1 (survival of motor neuron 1, telomeric): biochemical pActivity 6.85
